Organism: Homo sapiens
Source: Alliance of Genome Resources disease annotations
Evidence codes: IAGP association of genotype and phenotype

Associated genes (1):
- SMOC2 (SPARC related modular calcium binding 2): implicated, IAGP

Disease: dentin dysplasia type IA
A dentin dysplasia characterized by oligodontia, microdontia with very globular and malformed teeth and incisal notches, taurodontism of the molar teeth, and short roots that has material basis in homozygous mutation in the SMOC2 gene on chromosome 6q27.
Identifier: DOID:0070704
Synonyms: atypical dentin dysplasia due to SMOC2 deficiency; DENTIN DYSPLASIA, SHIELDS TYPE I; dentin dysplasia type 1; dentin dysplasia type I; DENTIN DYSPLASIA, TYPE IA; dentin dysplasia type I, with extreme microdontia and misshapen teeth
Parent terms: is a autosomal recessive disease; is a dentin dysplasia
